NUP98 (Homo sapiens): relations recorded in MSigDB transcription factor motif sets

NUP98 has its expression controlled by ATF2; ATF3; ATF4; CREB1; E4F1; HIF1A; JUN; LEF1; SP1; ZEB1.